Organism: Mus musculus
Source: miEAA, miRWalk Pathways mature

microRNAs (3):
- mmu-miR-1a-3p
- mmu-miR-124-3p
- mmu-miR-363-3p

microRNA set: WP608 miR 1 in cardiac development
